Adipose tissue loss
Homo sapiens, Human Phenotype Ontology gene annotations

A reduction in the amount of adipose tissue (fat) compared with the amount previously present in an individual.

Identifier: HP:0008887
Synonyms: Loss of fat tissue
Parent terms: is a Decreased adipose tissue
Child terms with annotated genes: Loss of facial adipose tissue (9); Loss of subcutaneous adipose tissue in limbs (11); Absence of subcutaneous fat (19); Loss of truncal subcutaneous adipose tissue (3); Loss of gluteal subcutaneous adipose tissue (5)

Genes with this phenotype in their diseases (4):
- INSR (insulin receptor): Donohue syndrome (OMIM:246200)
- BLM (BLM RecQ like helicase): Bloom syndrome (ORPHA:125, very frequent)
- LMNA (lamin A/C): familial partial lipodystrophy, Dunnigan type (OMIM:151660)
- PSMB8 (proteasome 20S subunit beta 8): proteasome-associated autoinflammatory syndrome 1 (OMIM:256040)

Further genes annotated to more specific terms (28):
- AARS1 (alanyl-tRNA synthetase 1)
- CARS1 (cysteinyl-tRNA synthetase 1)
- CAV1 (caveolin 1)
- CIDEC (cell death inducing DFFA like effector c)
- DBR1 (debranching RNA lariats 1)
- ERCC2 (ERCC excision repair 2, TFIIH core complex helicase subunit)
- ERCC3 (ERCC excision repair 3, TFIIH core complex helicase subunit)
- ERCC4 (ERCC excision repair 4, endonuclease catalytic subunit)
- ERCC6 (ERCC excision repair 6, chromatin remodeling factor)
- ERCC8 (ERCC excision repair 8, CSA ubiquitin ligase complex subunit)
- FBN1 (fibrillin 1)
- GTF2E2 (general transcription factor IIE subunit 2)
- GTF2H5 (general transcription factor IIH subunit 5)
- KCNJ6 (potassium inwardly rectifying channel subfamily J member 6)
- LIPE (lipase E, hormone sensitive type)
- LMNB2 (lamin B2)
- MPLKIP (M-phase specific PLK1 interacting protein)
- NOTCH3 (notch receptor 3)
- PCYT1A (phosphate cytidylyltransferase 1A, choline)
- PIK3R1 (phosphoinositide-3-kinase regulatory subunit 1)
- PLIN1 (perilipin 1)
- POLD1 (DNA polymerase delta 1, catalytic subunit)
- POLR3A (RNA polymerase III subunit A)
- PPARG (peroxisome proliferator activated receptor gamma)
- PRIM1 (DNA primase subunit 1)
- RNF113A (ring finger protein 113A)
- TARS1 (threonyl-tRNA synthetase 1)
- ZMPSTE24 (zinc metallopeptidase STE24)
